gastric papillary adenocarcinoma
Rattus norvegicus, Alliance of Genome Resources disease annotations

A papillary adenocarcinoma that is located in the stomach.

Identifier: DOID:5593
Synonyms: papillary adenocarcinoma of stomach
Parent terms: is a papillary adenocarcinoma; is a gastric adenocarcinoma
Evidence codes: IEA electronic annotation

Associated genes (2):
- Gli1 (GLI family zinc finger 1): marker via orthology, IEA based on GLI1 (Hsa)
- Smo (smoothened, frizzled class receptor): marker via orthology, IEA based on SMO (Hsa)
